SULF2
Homo sapiens, Harmonizome dataset Pathway Commons Protein-Protein Interactions

sulfatase 2. Heparan sulfate proteoglycans (HSPGs) act as coreceptors for numerous heparin-binding growth factors and cytokines and are involved in cell signaling. Heparan sulfate 6-O-endosulfatases, such as SULF2, selectively remove 6-O-sulfate groups from heparan sulfate. This activity modulates the effects of heparan sulfate by altering binding sites for signaling molecules (Dai et al., 2005 [PubMed 16192265]).[supplied by OMIM, Mar 2008] (NCBI Entrez Gene Database, 55959)

Link: http://www.ncbi.nlm.nih.gov/gene/55959
Set type: interacting protein
Association: protein-protein associations from low-throughput or high-throughput protein-protein interaction data
Measurement: association by data aggregation

Genes (1):
UBC
